gingival overgrowth
Rattus norvegicus, Rat Genome Database disease ontology annotations

Excessive growth of the gingiva either by an increase in the size of the constituent cells (GINGIVAL HYPERTROPHY) or by an increase in their number (GINGIVAL HYPERPLASIA). (From Jablonski's Dictionary of Dentistry, 1992, p574)

Identifier: DOID:3086
Synonyms: gingival enlargement; gingival overgrowths
Parent terms: is a gingival disease
Child terms with annotated genes: gingival fibromatosis (11); neurodevelopmental disorder with seizures and gingival overgrowth (1); gingival hypertrophy (1); Gingival Hyperplasia (2); Facial Dysmorphism, Hypertrichosis, Epilepsy, Intellectual/Developmental Delay, and Gingival Overgrowth Syndrome (1)
Evidence codes: ISO sequence orthology

Genes annotated directly (15):
- Antxr2 (ANTXR cell adhesion molecule 2): ISO from ClinVar PMID:12973667
- Atp13a2 (ATPase cation transporting 13A2): ISO from ClinVar PMID:25741868
- Auts2 (activator of transcription and developmental regulator AUTS2): ISO from ClinVar PMID:25741868
- Deaf1 (DEAF1 transcription factor): ISO from ClinVar
- Des (desmin): ISO from ClinVar PMID:17325244
- Dok7 (docking protein 7): ISO from ClinVar PMID:25741868
- Gli3 (GLI family zinc finger 3): ISO from ClinVar PMID:25741868
- Mks1 (MKS transition zone complex subunit 1): ISO from ClinVar PMID:16415886
- Mmachc (metabolism of cobalamin associated C): ISO from ClinVar PMID:19370762
- Nono (non-POU domain containing, octamer-binding): ISO from ClinVar PMID:25741868
- Nsd1 (nuclear receptor binding SET domain protein 1): ISO from ClinVar PMID:15452385
- Ppfia3 (PPFI scaffold protein A3): ISO from ClinVar PMID:25741868
- Puf60 (poly-U binding splicing factor 60): ISO from ClinVar
- Ror2 (receptor tyrosine kinase-like orphan receptor 2): ISO from ClinVar
- Tinf2 (TERF1 interacting nuclear factor 2): ISO from ClinVar PMID:18252230

Further genes annotated to more specific terms (14):
- Abca5 (ATP binding cassette subfamily A member 5)
- Abcc9 (ATP binding cassette subfamily C member 9)
- Atp6v1b2 (ATPase H+ transporting V1 subunit B2)
- Dync2i1 (dynein 2 intermediate chain 1)
- Fgf7 (fibroblast growth factor 7)
- Galnt13 (polypeptide N-acetylgalactosaminyltransferase 13)
- Kcnh1 (potassium voltage-gated channel subfamily H member 1)
- Kcnk4 (potassium two pore domain channel subfamily K member 4)
- Kcnn3 (potassium calcium-activated channel subfamily N member 3)
- Pdgfb (platelet derived growth factor subunit B)
- Rest (RE1-silencing transcription factor)
- Sos1 (SOS Ras/Rac guanine nucleotide exchange factor 1)
- Tbc1d2b (TBC1 domain family, member 2B)
- Zfp862 (zinc finger protein 862)
